Organism: Homo sapiens
Source: ChEA3, GTEx co-expression library
Content: the 300 genes whose expression follows the factor's most closely across GTEx samples

Co-expressed genes (300):
FREM1, ANKRD6, ZBTB10, NXPH3, PCDHB18P, PCDHB4, PCDHB9, PCDHB12, PCDHB5, PCDHB14, KMT2A, HECTD2, PCDHB11, ZDHHC15, PCDHB6, FGFR1, PKD2, SEPTIN7P2, WTIP, ZNF280D, COL14A1, TXNDC16, C1QTNF2, NFIA, MIB1,
ZNF532, ARHGEF17, PCDHB10, FRY, CASP12, LTBP3, SLC26A10P, RNF180, GARNL3, ECM2, LRP6, RIMKLB, PMEPA1, C1QTNF7, SKI, CTPS2, ZBED8, NTF3, VAMP4, DIXDC1, CNTN4, PLD5, GULP1, TRPC1, AAGAB,
EFTUD2, AKT3, PPP4C, SENP7, PCDHB15, ARPC5L, ADAMTS9-AS2, ARHGEF10L, PHF2, PDGFA, PCDHB13, HEYL, PPP1CA, ASPN, SUSD5, SDK1, KLHDC1, ZNF362, CCDC149, PRORP, FMOD, PCDHB7, ZNF727, KANSL1L, ZNF618,
MPDZ, FBLIM1, ZBTB4, NTRK3, PTK2, IGF1R, SETBP1, TTLL7, FOXC1, GFOD3P, CCNI, KIDINS220, ANTXR1, DDX28, PSMA5, ATRX, ADAMTS10, ZFP28, ZFPM2, PHF23, NPR2, PCDHA3, OGN, COL18A1, TMSB15B,
PRKG1, CAPZA1, CPED1, PCDHB8, MPHOSPH8, MCAM, ZFAND1, HEY2, NUP50, GEMIN7, RBFOX2, TMEM47, ARHGEF25, PRDM16, PRDM6, ZNF471, ZNF34, ST7, ZSCAN26, MRAP2, LETR1, ACTA2, CBX7, OMD, PPP1R14A,
NXNL2, ZFP2, CDC42BPA, MRGPRF-AS1, PCDHGA5, AP2S1, PUS1, FLAD1, ADAMTSL3, COL13A1, COL21A1, MIR497HG, FLNA, RUSC2, RUVBL1, PCDHB17P, COL8A2, FAM66C, EFHD1, CASC18, DACT3, RSF1, HYI, LIFR-AS1, CARS1,
TNRC6C, HDX, EIF5A, DUS2, EPC2, ZFTA, PELI2, PDE1A, OXLD1, TRIM14, CD151, LCA5, ZNF37BP, RCAN2, NOX4, LINC00310, SUN1, NOP10, LINC00667, TIGAR, KLF3-AS1, ACTA2-AS1, FRZB, ABRACL, ZNF493,
LDLRAD2, YPEL2, PSME3, NFIB, MTUS1, RAB5IF, CCDC137, IGFBP7, SFXN3, LYPLA2, RASL12, ALYREF, TBXA2R, SIX5, MPDU1, PTGIS, CROCCP3, KCNA5, ATF7, FOXS1, TRABD2B, DDX49, GLIS2, RALGAPA1, TIMP2,
MPRIP, CRYZL1, LINC01359, GSS, CREBZF, SGCE, MRPL4, LINC01772, LINC02145, ZDHHC17, PTRH2, DSTN, METTL24, CCDC3, POP4, RERG, ARMCX1, ARPC2, C1QBP, LINC01278, UTP3, ITGA8, TOMM22, NPHP3, KCTD5,
POLR1C, NOP2, VIPR2, PDE5A, ZNF33B, NALCN-AS1, MECP2, PLS3, DACT1, SMOC2, NSD3, MMP16, MFGE8, NIP7, FARSA, KIAA1614, SEC22C, MED18, CLN6, GLT8D2, NACC1, TNFSF12, ZNF781, ZMYND11, C8orf76,
SLC25A34-AS1, NIPA2, TP53RK, ITPR1, SMAD7, ZNF615, MED31, VGLL4, NR2F2-AS1, ITGA11, JAM3, EEF1AKMT3, CYB561D2, MACROH2A1, BAZ1A, PPAN, MINDY2, LINC02398, TRIM3, CCT5, MAD2L1BP, LINC00670, ADCY6, SMIM10, TMEM51-AS1,
STK38L, ZNF251, IGFBPL1, C14orf119, TAGLN, BAK1, CAVIN3, COX20, TFDP1, TERF1, HMGA1, ATP6V0D1, RAB7A, TMEM33, VPS25, DDIAS, CLP1, BAX, PLIN3, CNNM2, FOXC2, DORIP1, ARVCF, LHFPL6, LSM4

Transcription factor: ZNF704 (zinc finger protein 704)
